Organism: Homo sapiens
Source: Enrichr library CellMarker Augmented 2021
Set type: marker genes of a cell type
Resource: http://biocc.hrbmu.edu.cn/CellMarker/

Genes (102):
- ADGRE3 (adhesion G protein-coupled receptor E3)
- ADORA3 (adenosine A3 receptor)
- AIF1 (allograft inflammatory factor 1)
- AOAH (acyloxyacyl hydrolase)
- AQP9 (aquaporin 9)
- C1orf162 (chromosome 1 open reading frame 162)
- C1QA (complement C1q A chain)
- C3AR1 (complement C3a receptor 1)
- C5AR1 (complement C5a receptor 1)
- CCR1 (C-C motif chemokine receptor 1)
- CCR5 (C-C motif chemokine receptor 5)
- CD14 (CD14 molecule)
- CD163 (CD163 molecule)
- CD300A (CD300a molecule)
- CD300E (CD300e molecule)
- CD300LB (CD300 molecule like family member b)
- CD300LF (CD300 molecule like family member f)
- CD93 (CD93 molecule)
- CEACAM3 (CEA cell adhesion molecule 3)
- CEACAM4 (CEA cell adhesion molecule 4)
- CLEC10A (C-type lectin domain containing 10A)
- CLEC12A (C-type lectin domain family 12 member A)
- CLEC4D (C-type lectin domain family 4 member D)
- CLEC4E (C-type lectin domain family 4 member E)
- CLEC7A (C-type lectin domain containing 7A)
- CR1 (complement C3b/C4b receptor 1 (Knops blood group))
- CSF1R (colony stimulating factor 1 receptor)
- CSF3R (colony stimulating factor 3 receptor)
- CX3CR1 (C-X3-C motif chemokine receptor 1)
- CXCR1 (C-X-C motif chemokine receptor 1)
- CXCR2 (C-X-C motif chemokine receptor 2)
- CXCR2P1 (C-X-C motif chemokine receptor 2 pseudogene 1)
- CYBB (cytochrome b-245 beta chain)
- F13A1 (coagulation factor XIII A chain)
- FCER1G (Fc epsilon receptor Ig)
- FCGR1A (Fc gamma receptor Ia)
- FCGR1BP (Fc gamma receptor Ib, pseudogene)
- FCGR1CP (Fc gamma receptor Ic, pseudogene)
- FCGR2A (Fc gamma receptor IIa)
- FCGR2C (Fc gamma receptor IIc (gene/pseudogene))
- FCGR3A (Fc gamma receptor IIIa)
- FCGR3B (Fc gamma receptor IIIb)
- FCN1 (ficolin 1)
- FCRL6 (Fc receptor like 6)
- FGL2 (fibrinogen like 2)
- FGR (FGR proto-oncogene, Src family tyrosine kinase)
- FPR1 (formyl peptide receptor 1)
- FPR2 (formyl peptide receptor 2)
- GIMAP4 (GTPase, IMAP family member 4)
- GIMAP5 (GTPase, IMAP family member 5)
- GIMAP7 (GTPase, IMAP family member 7)
- GIMAP8 (GTPase, IMAP family member 8)
- GLT1D1 (glycosyltransferase 1 domain containing 1)
- GNLY (granulysin)
- GZMH (granzyme H)
- HBB (hemoglobin subunit beta)
- HCK (HCK proto-oncogene, Src family tyrosine kinase)
- HK3 (hexokinase 3)
- HRH2 (histamine receptor H2)
- IGSF6 (immunoglobulin superfamily member 6)
- IL10RA (interleukin 10 receptor subunit alpha)
- ITGAM (integrin subunit alpha M)
- ITGAX (integrin subunit alpha X)
- JAML (junction adhesion molecule like)
- LCP2 (lymphocyte cytosolic protein 2)
- LILRA1 (leukocyte immunoglobulin like receptor A1)
- LILRA3 (leukocyte immunoglobulin like receptor A3)
- LILRA5 (leukocyte immunoglobulin like receptor A5)
- LILRA6 (leukocyte immunoglobulin like receptor A6)
- LILRB2 (leukocyte immunoglobulin like receptor B2)
- LILRB3 (leukocyte immunoglobulin like receptor B3)
- LRRC25 (leucine rich repeat containing 25)
- LST1 (leukocyte specific transcript 1)
- MNDA (myeloid cell nuclear differentiation antigen)
- MPEG1 (macrophage expressed 1)
- MS4A14 (membrane spanning 4-domains A14)
- MS4A4A (membrane spanning 4-domains A4A)
- MS4A6A (membrane spanning 4-domains A6A)
- MS4A7 (membrane spanning 4-domains A7)
- MYO1F (myosin IF)
- NCAM1 (neural cell adhesion molecule 1)
- NFAM1 (NFAT activating protein with ITAM motif 1)
- P2RY13 (purinergic receptor P2Y13)
- PILRA (paired immunoglobin like type 2 receptor alpha)
- PROK2 (prokineticin 2)
- PTGDR (prostaglandin D2 receptor)
- RGS18 (regulator of G protein signaling 18)
- RNASE6 (ribonuclease A family member 6)
- S100A12 (S100 calcium binding protein A12)
- S100A8 (S100 calcium binding protein A8)
- SIGLEC1 (sialic acid binding Ig like lectin 1)
- SIGLEC5 (sialic acid binding Ig like lectin 5)
- SIGLEC7 (sialic acid binding Ig like lectin 7)
- SIGLEC9 (sialic acid binding Ig like lectin 9)
- SLA (Src like adaptor)
- SLC11A1 (solute carrier family 11 member 1)
- SPI1 (Spi-1 proto-oncogene)
- TLR8 (toll like receptor 8)
- TREM1 (triggering receptor expressed on myeloid cells 1)
- TREML1 (triggering receptor expressed on myeloid cells like 1)
- TYROBP (transmembrane immune signaling adaptor TYROBP)
- VSIG4 (V-set and immunoglobulin domain containing 4)

Gene list: Natural Killer cell:Liver
